N-acylneuraminate-9-phosphatase activity
Sus scrofa, Gene Ontology annotations

Catalysis of the reaction: N-acylneuraminate 9-phosphate + H2O = N-acylneuraminate + phosphate.

Identifier: GO:0050124
Parent terms: is a phosphatase activity
Aspect: molecular function
Evidence codes: IBA biological aspect of ancestor; IEA electronic annotation

Genes annotated directly (1):
- NANP (N-acetylneuraminic acid phosphatase): enables, IEA; IBA
